Organism: Homo sapiens
Source: DisGeNET, all sources
Class: Anatomical Abnormality

Score 0.1 to 0.3 (8):
- KCNQ1 (potassium voltage-gated channel subfamily Q member 1)
- MTM1 (myotubularin 1)
- SOX11 (SRY-box transcription factor 11)
- HMGA2 (high mobility group AT-hook 2)
- NAA10 (N-alpha-acetyltransferase 10, NatA catalytic subunit)
- SPART (spartin)
- LEMD3 (LEM domain containing 3)
- UBR1 (ubiquitin protein ligase E3 component n-recognin 1)

Disease: Abnormality of the nares
UMLS: C4021637
